Organism: Homo sapiens
Source: Probes & Drugs

Targets (10):
- GPR65 (G protein-coupled receptor 65): cellular pActivity 5.95
- CHRM5 (cholinergic receptor muscarinic 5): biochemical pActivity 5.31
- TMEM97 (transmembrane protein 97): biochemical pActivity 6.04
- CACNA1C (calcium voltage-gated channel subunit alpha1 C): biochemical pActivity 6.62
- TACR3 (tachykinin receptor 3): biochemical pActivity 5.6
- TACR2 (tachykinin receptor 2): biochemical pActivity 4.3
- CACNA1D (calcium voltage-gated channel subunit alpha1 D): biochemical pActivity 6.62
- CACNA1F (calcium voltage-gated channel subunit alpha1 F): biochemical pActivity 6.62
- TACR1 (tachykinin receptor 1): antagonist; biochemical pActivity 9.55; cellular pActivity 9.15
- CACNA1S (calcium voltage-gated channel subunit alpha1 S): biochemical pActivity 6.62

Compound: CP-96345
